microRNA set: FAM126A
Species: Homo sapiens
Database: miEAA, miRTarBase mature

microRNAs (24):
hsa-let-7b-5p, hsa-miR-154-5p, hsa-miR-192-5p, hsa-miR-215-5p, hsa-miR-301a-3p, hsa-miR-30c-1-3p, hsa-miR-30c-2-3p, hsa-miR-3115, hsa-miR-374a-5p, hsa-miR-374b-5p, hsa-miR-548aa, hsa-miR-548ac, hsa-miR-548ap-3p, hsa-miR-548bb-3p, hsa-miR-548d-3p, hsa-miR-548h-3p, hsa-miR-548t-3p, hsa-miR-548z, hsa-miR-6715a-3p, hsa-miR-6731-5p, hsa-miR-6788-5p, hsa-miR-6871-5p, hsa-miR-6878-5p, hsa-miR-8085
